Organism: Homo sapiens
Source: SynGO

Annotated genes (1):
- TERF2 (telomeric repeat binding factor 2): PMID 26586091 (cultneuron, confocal, patchclamp, rnai, overexpression)

Synaptic term: axonal transport of messenger ribonucleoprotein complex
GO term: GO:0099088
